Organism: Rattus norvegicus
Source: miEAA, KEGG mature

microRNAs (28):
- rno-let-7a-5p
- rno-miR-1-3p
- rno-miR-124-3p
- rno-miR-133a-3p
- rno-miR-133a-5p
- rno-miR-141-3p
- rno-miR-146a-5p
- rno-miR-15b-5p
- rno-miR-16-5p
- rno-miR-181a-5p
- rno-miR-18a-5p
- rno-miR-19b-3p
- rno-miR-200a-3p
- rno-miR-221-3p
- rno-miR-222-3p
- rno-miR-24-3p
- rno-miR-26b-5p
- rno-miR-290
- rno-miR-29a-3p
- rno-miR-30a-5p
- rno-miR-30b-5p
- rno-miR-30c-1-3p
- rno-miR-30c-5p
- rno-miR-322-5p
- rno-miR-34a-5p
- rno-miR-350
- rno-miR-384-5p
- rno-miR-499-5p

microRNA set: Colorectal cancer
